Organism: Homo sapiens
Source: MSigDB 2026.2.Hs, GO biological process

Members (7):
KLF13, HOXA5, ZFP36, LDB1, ZFP36L1, MAFB, HSPA9

Set: GOBP_NEGATIVE_REGULATION_OF_ERYTHROCYTE_DIFFERENTIATION
negative regulation of erythrocyte differentiation
Exact source: GO:0045647
